Set: histone ubiquitin ligase activity
Species: Homo sapiens
Database: Harmonizome dataset GO Molecular Function Annotations 2023
Link: http://amigo.geneontology.org/amigo/term/GO:0140852
Set type: molecular function
Association: gene-molecular function associations from curated gene annotations
Measurement: association by literature curation

Genes (8):
DTX3L, HUWE1, RNF168, RNF2, RNF20, TRIM37, UBE2A, UBR2
